SF539
Homo sapiens, Harmonizome dataset BioGPS Cell Line Gene Expression Profiles

Set type: cell line
Association: gene-cell line associations by differential expression of gene across cell lines
Measurement: gene expression by microarray

High expression (557):
C1orf159 WDR4 LAMA1 ADAM12 CYTL1 DOC2B PCDHA10 XCR1 LINC02249 MEGF6 KLHDC8A PLSCR2 ZXDB FNDC8 RCN3 TPRA1 OPA3 NDST1 KPNA1 EXTL3 TMEM39B MGAT1 DHRS12 XPO6 LANCL2
CCT6A GFER ACKR3 EPO ADAMTS2 CCN4 ZC3H3 ERCC2 NRL CXCL12 E2F4 AMPH SLC13A2 MAP7D3 ABCF3 DDX56 MAU2 SMG7 ADPRH SENP5 RABEP2 FIRRM TFDP1 SUPT5H PRKCA
IPO8 PBK NEUROG1 U2AF2 COLGALT1 EGLN2 ELOA RBM42 SH3BP4 HCRT NEMP1 TRBC2 ARHGAP35 GMPS GRIK4 BAK1 TAP2 PLXND1 PCDHB6 SMG9 HSPB7 NRG1 OLFML2B DMWD GPATCH3
MSC YY2 ABCB8 ZNF576 ZMAT4 PPP1R37 PGAP4 LILRB1 SYMPK THBS1 BRF2 HMGN2 RNF4 CCNE2 MDC1 MXD4 HNRNPUL1 EPB41L5 CDCA8 PPP2R2A LRRC3 ARPC5 BNC2 SYNJ2 PPP2CA
TEX30 NCR3 KDELR1 GDF2 KCNK7 ARHGEF1 NUP62 DNAJA1 STOML1 NSD2 SUSD5 PDCD5 KCNC2 IFI44 SMS CENPI CYP19A1 FKBP14 BMP1 FXYD5 COL16A1 GABRA3 LSG1 TONSL LTK
MEOX2 CYP11B2 QTGAL WNT5B ANKRD1 HABP2 IL24 NYX GPR183 LBP SLC16A2 RHOBTB2 MAB21L2 PLEKHO1 CSF1 ASPSCR1 FBXO24 SH2D4A GMEB1 ZNF606 PLK1 IL22 SLC35G2 KCNG2 PLAU
MRPS12 PGM3 KLF2 HAND2 TPM3 FLOT1 OPA1 GTF2F2 PAK1IP1 SLC39A14 ZFX CRYGD CNOT7 PPP2CB SDK2 ERLIN2 CYTH2 ELF4 POP4 STAG1 WDR62 DZIP1 UBE2S SRPRB SEC61G
VOPP1 SMG5 YJU2 ZFHX4 TACC3 GGH FAF2 DTYMK KIFC1 GINS4 TBC1D13 SHOX2 NHERF2 KLHL25 HPN MED9 MBTPS2 LGI2 MASP2 FOSB ARMCX6 KHSRP ENG UCK2 HTR3B
POLR1E NKX3-1 TMEM39A XPO7 PCYT1A PPP1R7 MTHFD2L IL11 DDA1 MRPL3 CEP97 HCFC1 ZBTB17 SCRN1 COX6A2 SLC16A7 ATP13A3 POLR3D P3H1 PPP1R2C BOK MSL2 SGF29 CACNA1B TTI2
UBE2C DHX16 HMOX1 USP13 PSENEN CLPTM1 CNOT3 EMC1 SNAPC2 LTB4R2 RAB35 HUS1 GNA12 AFF3 RARS1 CDV3 CALML5 COL6A3 MAP1A TRH BDKRB1 AOX1 EXTL1 PCBP3 COL3A1
EVC PSMD2 ICAM4 XRCC1 DNAJC3 R3HCC1 PDLIM4 RYBP MORN1 PRPS1 EGOT MORF4L2 CDC25C AP2M1 SMAD3 CDKAL1 ARHGDIA CUEDC1 YKT6 LEPROTL1 NOSIP EPS15L1 CREB3L1 OR1D2 OAS3
HNRNPU KXD1 NCDN SMC4 LIM2 PPP1R10 NRBP1 SLC9A3 MTCH1 TRMT5 KPNA4 MFN2 SLC35D1 ABCF1 IFNA16 DRC3 SPOUT1 NRAS ARHGAP11A FN3KRP RNF25 RASA3 IFNA10 GABPB1 SPAG11A
CABP2 ARMC1 MAPK14 TMEM50A TPST1 ZMIZ2 TAF5L TRHR TRIM17 GBP1 CARS2 HGS FERRY3 TPO SAR1A CDC20 KLK12 NUDC NOS1 ZFTRAF1 AVEN EPHB2 P2RX2 RGL1 IKBKG
EYA1 LAIR1 PDPR SHISAL1 IFI27 STIM1 PCDHB3 ADD1 LRRC17 HCRTR1 TPST2 SEC14L2 BTNL2 EEF1AKMT2 CD101 CHRNE PAF1 DCTN3 KPNA2 ZNF574 UBE2V2 ELK4 CRTC1 TNFRSF9 RC3H2
ARHGEF17 GNB3 URGCP DEPDC1 ZBTB38 RUNX2 MAP7D1 CYP21A2 OR3A3 OR1F1 CACNA2D1 HAPLN2 SNTB2 LRP3 ADM2 KAT6A ERF FOXK2 GYG1 TM9SF2 C1QTNF3 LSM1 FRMPD1 FAM110D NOTCH2
GPD2 MSRA FXR1 PLA2G2E TTK ELP3 XAF1 FKRP HTT ELL TPP2 CTBP1 CHCHD2 FOSL2 COL1A1 TAS2R4 LMAN2L TFDP3 OTOR GALNT10 SLC7A1 MYO15A TRMT61A SAE1 FOXI1
AP2S1 ATP6V1B2 DNASE1L3 UCHL3 SPTBN5 AFF4 CENPO CKAP4 RIC8A RAB4B IL6 ADGRA2 SAMD4B MTA2 FOXL2 THRAP3 TMEM121 STK32B PRSS53 LRRK1 PPP1R15A LINC01587 SLC6A7 CLN5 EMILIN1
CCDC15 PFKFB4 SSR3 GRIN2D UBE2M ADORA3 A4GALT CEP250 MAD1L1 EVI2A PIWIL2 IFI6 IKZF4 CKMT2 HIC1 HDAC7 MMP14 TRAF2 NAXD GPR107 MRTO4 BTN2A1 CCDC177 PCM1 GARRE1
KDELR2 PLIN1 FNDC3B CRYGB MUC16 ZER1 REG3A SMAD5 CDC37L1 MPPED1 SLC9A1 VCP BEX3 XPNPEP2 CHAF1B EMX1 OGDH ARMCX2 CYCS GSN-AS1 KLK5 AURKA PRSS50 ZNF671 SORBS3
DNAJC11 RASA2 GTSE1 CETN1 SSTR3 SLC38A10 LRIG1 MLNR ILKAP SELPLG RIPOR1 POU2F2 DIO3 HSF1 UBE2A TAS2R9 H2AZ2 HDLBP BTN3A1 KCNA4 ATP10A STARD13 CLTCL1 MAML3 ADGRE1
SHROOM2 KCNE4 IFI44L FOXF1 PSG6 ZKSCAN3 CRISPLD2 TLR4 PSG5 PNPLA3 MS4A5 HYDIN MYL3 TBL1XR1 ARMCX1 SNRNP40 SIPA1L3 PRRC2A MFHAS1 ARL4A PSMD12 U2SURP ADAMTS1 ARR3 SPATA6L
SENP2 RIPK1 KIF4A GPATCH1 MARK4 CLEC1A LIN7B PVR SPIN1 GRM2 ABHD2 CRYBG3 MAGT1 TUBB KIRREL1 CTDP1 B9D2 TACO1 LDB2 PLAUR FAM32A GOLIM4 ARHGEF40 TAF9B STEAP3
GJA8 CRLF1 STOML2 MYL7 ARSF SERPINH1 RRBP1

Low expression (1338):
ABCB1, RIMBP2, SCRT1, ADAM8, ZNF702P, CTC1, DMTF1, CYP1A2, CCL11, LAMP5, FAM131B, ACVR2B, MTNR1A, FLJ22184, CDKL1, LOC51145, ZNF552, DCAF4, PHKB, NPDC1, LENEP, GPR50, ULBP1, AKTIP, CNNM1,
GATC, SLC22A5, LRRC37A4P, GPR19, NOX4, GRIA4, TGM5, MKNK2, TBL1Y, DPF3, PELI1, ABCD4, GPR88, CYP11B1, DLK1, ACTR8, CROCC, SAG, ALX4, MCHR1, ZNF557, ZNF816, MINPP1, GPC5, PKP1,
PGLYRP4, OVOL1, MYBPC1, ZSCAN16, DDR1-DT, GPM6A, NME8, LIPA, MYOM2, THNSL1, FA2H, RBL2, ZNF652, PTPRB, DRP2, CD3E, PFKFB2, HSPA1L, STAG3L4, GRB14, ALDH1A2, CD86, MKS1, PPP2R3B, LPAR2,
KRTAP5-9, GABRR1, ZNF277, MMP9, SEMA5A, MAGI2, C8B, IRS4, UNC5C, BBS4, GNA14, ATP6V1B1, PLA2G5, RASL10A, PPFIA4, URB1, SOX21, CACNB4, RAB25, SLC29A3, TLX2, GNG3, TACR3, R3HCC1L, PRR14L,
TXNRD3, CA6, HCN4, VPS35, RALGPS1, NPY1R, ZNF821, NBEA, BBS7, ZIC3, PRSS2, RAP1GAP2, YBX2, MSH4, PCMTD2, EBP, CUZD1, EGLN3, ZNF493, RPGRIP1, PLA2G4C, CCL24, PLAC4, MOAP1, PHKG1,
BET1, SLC2A11, PLP1, XK, CASP5, HSPB6, LMO1, IKZF5, BMP2K, SOX3, CAPN5, OTC, MLXIP, TFF2, BBS10, PMCH, SLC35E2A, CDKL3, TCF21, DOCK3, KYAT1, METTL16, TMPRSS5, PNMA8A, VTCN1,
ZNF460, WNT16, ZNF573, ZNF480, MARCHF2, IL1A, SCGB1D2, ZFY, ZNF132, GATAD1, TMEM135, MAN2B1, LRRC37BP1, NDST4, SELENOP, PPFIBP2, SCN1A, DSCAM, NUDT13, CACNA1E, GALR3, MED14, ETAA1, GREM1, SRI,
TRDMT1, TTTY2, ADGRG2, NEK1, IFNA7, PDCD2, OR7C2, S100G, HMGCS2, STAG3, APOBEC1, LOC100130331, CFHR4, CMAHP, LRP4, IL18R1, CCDC81, MRPL19, IL11RA, CERT1, ERN1, DNAJB14, ATP1A2, TMEM134, RNASET2,
FBXO40, ADIPOQ, DYNC1LI1, PLPPR4, PTEN, GRIN2B, PRELID3A, MGC2889, TCP10L3, PACS2, OR7C1, CD96, TRAF1, SV2C, CADPS, HDAC6, TNFSF11, KRT14, PCDHA2, ACP3, NAP1L3, TBC1D22B, OR2C1, UPK2, ANAPC10,
MMP1, PRB4, GMCL1, EPB41, NANOG, ARHGEF28, SLC24A3, DPY19L2P2, RNMT, ALOX12, TSSK2, RCAN2, SPINK5, MNT, CPLANE1, SSUH2, MFAP3L, KRIT1, LALBA, RAB6A, KIR2DS1, A2M, ZNF471, PDE6G, TMEM53,
HRH4, BRD7, NAIP, N4BP2L2-IT2, PLSCR3, MICOS10P1, EDDM3B, CEACAM5, ELAPOR1, TRAPPC2, PLAG1, ASNS, SHC3, PPM1B, BBS1, SLC4A8, PTENP1, SIAH1, KIT, ADAMDEC1, LRRC75B, OR2W1, ZNF695, IQGAP2, ASCC1,
PRPH, CRACDL, KCNJ3, GJA5, H2BC4, PSMB1, SPAM1, ARHGAP6, MARF1, CCR7, GAST, NSUN7, DCHS2, HESX1, RASA4, SERPINB3, ACAA1, ADAM29, LHX3, ZBTB44, FAM149B1, CT55, CSHL1, CASKIN2, TSBP1,
WNT6, KIF16B, INSL4, PRKCD, CHML, ABCC8, RGR, USH2A, FLRT3, CPA1, H4C8, EDNRB, ATP6V0E2, PCDHGA8, CSPG5, CD160, KLRF1, PRKCZ, NDP, RAB33A, LMTK2, DLX5, GABRG2, PLA1A, CYRIA,
CCNA1, FNDC11, LINC00474, PTPRJ, SOD3, PLAAT1, ADCYAP1, PPEF1, OPRPN, MXD1, PAOX, RCBTB1, TAS2R13, PCDHGB6, RB1, BLNK, SMA4, TSPAN8, F7, SOX17, CEACAM8, CHAT, PAPPA, SCN3A, SYN2,
ARHGEF3, ITK, DUS4L, GSTCD, ZNF770, GRAMD1C, TEX264, DNAJA2, PDZD2, PRRG1, CRLF2, BMX, DCLK1, ZBTB7A, KERA, NAT2, TMPRSS11E, SNHG20, ZNF780B, CES2, NR3C2, AP1AR, CORO2A, KRT6A, ZNF665,
LOXL3, METTL2B, PMS2P4, ZNF135, CAND2, RAI2, GABRA1, MIS18BP1, GPR18, COQ8A, IGF2-AS, CLCA4, KDM5D, EPHA4, COL9A2, TMEM74B, TCP10L, SMUG1, KCNH1, MYH6, CD1C, PYY, ZBTB6, MS4A4A, CCR9,
EBF2, TPK1, TNFRSF11A, TSEN2, MSRB1, FBXO11, ACVR1B, RNF141, TPTE, DDX25, ETV3, TLL2, KRT84, MTUS2, TESK2, TBX19, MTCL2, PROM1, MAB21L1, PPEF2, KLRB1, CRABP1, TRPC7, TMEM243, PEX1,
H3C3, ZNF506, DNAI2, SLC17A2, AQP1, KCNJ12, TNNI1, DLGAP2, MAN2A2, CPEB3, FGFR4, CRIPT, LYPD1, AASS, KRT7, DTNA, SULT1C2, SIRT4, DBF4, FUT1, SPRY4, GSTT4, RFPL3S, CDH10, BCKDK,
OR7E24, TTC9, MYL5, TRPC2, SLC18A3, DHX58, H2AC14, GPR137B, RYR3, SLC30A4, RLN1, HTR2C, UGT2B17, ARPP21, CRTAM, STAMBPL1, USP9Y, SLCO5A1, BTG2, EFNB3, CNTNAP3B, HIBCH, BAZ2B, TNFRSF17, TIAM2,
STIMATE, ABCA8, CDH16, KIAA1614, ST18, PTK6, KCNAB1, ZBTB35, LPCAT1, MYH10, RPS2P45, TNNI3, CATR1, GABRA2, DYM, IARS2, EPB42, HSD17B11, NCR1, OSR2, PMS2P2, ZNF280D, UGT2B28, CHD9, DNAI4,
PRPSAP1, CHRM3, MGAM, STX10, PDGFD, DYRK1B, TKTL1, CD93, WNT7A, ZNF225, SFTPA2, BHMT, PRKRIP1, ASIC2, LINS1, CLK2, ASIP, ANO3, DNALI1, PAX4, KCNA5, RUFY2, CCNO, GKN1, IL18RAP,
CCDC170, KRT33B, FOXD2, ACE, FRK, WNT1, DUSP21, TMEM100, GOLGA6A, LRIT1, CYP2B6, DDB1, PIERCE1, TNNC1, MINAR1, ADRA2A, DLG3, CD207, RASGRP3, CERNA1, MAGI1, NSMF, SMPX, PPIL6, MARCHF1,
GIPC2, MLANA, PPP1R9A, FAM13C, KLHL3, SNRPN, LATS1, PIK3C2G, SCUBE3, CDKL5, REG1CP, DCT, KCNK15, HIC2, FBXW4P1, PTCD1, KIAA0319, MYLIP, ADGRL4, CD163, ASPN, SLC6A5, TNFRSF25, GUCY2F, CYP4B1,
UNC93A, RMND5B, PDE10A, PARM1, MNDA, RASSF8, GABRA5, BEAN1, PCDHGA10, GADD45G, HDHD5, SNN, MFSD6, PAX3, AFDN-DT, ARSB, SLC34A2, GAL3ST1, GPR75, RHOH, VEZT, RAB9BP1, NYNRIN, CAMKK2, SDC3,
P2RY6, GSTM5, FLI1, ASB8, CAPN11, DNAI7, CYP4F11, AKAP6, IGHV5-78, HILPDA, ZNF117, H3C1, ICAM2, FERMT1, MINDY3, CNGA3, AZI2, ZNF711, PITX3, MYT1L, OR2B6, IL18BP, GCM2, CIITA, ANKRD12,
MEP1B, CMA1, IMPG1, PDYN, ZNF250, KDM3A, SCNN1G, C9, PSG11, AADAC, ZNF492, ZNF75D, ZNF41, KCNJ2, DHRS1, TIMP4, PPOX, FTO, HTR7P1, GPR87, EVI5, RYR1, SSPN, PAX9, HSPB3,
NAMPT, ZNF549, KIAA0408, SHTN1, PPBPP2, CRCT1, MKRN1, CGREF1, GYS2, CCL13, ALDH1A1, GDF9, PTGER1, CFHR5, FAT2, AGAP2, ZPBP, PLCH1, DDR1, DHX40, PCSK6, C11orf71, NLGN4Y, RIMS2, POPDC2,
ZSCAN5A, SLC16A10, KAT8, NARS2, LRP1B, MAP3K4, MACF1, GLRX, NR4A2, RPH3AL, KAZALD1, NME5, PELI2, TRPM3, FPR3, TEX12, MAP2, GNAT3, LDHAL6B, SLCO1C1, FZD3, ADCK2, INSIG2, CXCL13, DUOX2,
RCAN3, OR2S2, LUZP2, UTP3, LOC1720, ARID3B, TP53TG1, RIT2, SLC4A10, ZC2HC1C, PEX12, AFTPH, VEGFD, MS4A12, VIP, NSUN6, GALNT14, TRIM36, OR7E87P, RGS9, VWA5A, CYP3A43, RNF144A, PRKCB, LAMA5,
PRND, SMR3A, RHOBTB1, MGAT3, ATXN3L, FAM76A, CARD9, APCS, CCR1, GVINP1, TEX11, SLC3A1, PDE1A, GP5, DGKB, TCFL5, PCDHGA1, SIDT1, BTN1A1, CYP4A22, HS3ST3B1, SH3GL3, COL4A4, TLR7, HPD,
N4BP1, F13A1, ADAM18, MYEF2, GAGE1, RBM48, TFEC, F5, CCDC88C, IL3, PRSS16, RAG1, ROS1, METTL9, MGC4859, BCO1, METTL25B, AKAP17A, RPS27A, SGCG, ARFIP1, GH1, PDE5A, PAPOLB, PVRIG,
SNX29P2, PCK2, PTPRD, NOS3, SPRR3, C5AR1, ZNF334, MATK, LYZ, XPC, CD200, S100A8, ACTR3B, PCSK1, MUS81, RBM34, GLT8D1, GABRB1, CCDC69, HS3ST1, ST8SIA5, PLCL1, DDIT3, HEPH, GDF10,
NDUFC1, SPACA1, CORIN, NAG18, CASK, HSF2, FAM90A1, ZFP30, TTC19, TMC5, CARF, BAGE, EPHA7, PDC, BAAT, ZNF175, JMJD7, KDM4D, UBE2D1, KALRN, TCHH, FCER1A, KANSL1L, RALBP1, UGT2B15,
TPH1, DRD4, SLC4A3, RSPH14, ENPEP, ZNF804A, SYCE1L, IL10RA, ZNF155, CACNA1S, SLC12A7, AGBL2, ADAM7, ZNF23, ALDOAP2, CCL20, TSPAN13, CD69, ABCB4, EEF2KMT, ZNF682, SRD5A3, CSTF2T, CXCL1, PRG2,
CD14, TBL2, CDKN2B, PRR34, GSAP, SLCO1B1, ZNF562, ELOB, GFI1B, CYSLTR1, MYOM1, ICA1, TOP6BL, ALOXE3, APOF, GRM3, AQP4, CPB2, ACE2, LYRM9, ATP6AP2, DPPA4, PRR14, DCAF13, CLIC3,
SCARF1, NRDE2, BST1, TNFSF4, CTAGE11P, ASAP1-IT1, H2BC5, BPESC1, ADARB2, PARD6B, EPPIN, CBR4, ALX1, DCAF1, AKR1C4, MYOC, MEP1A, AFF2, PDZRN4, PEG10, ANKRD26, TRIM9, ZBTB33, CHD2, SEC24B,
FOXA1, HLA-DPA1, EML3, MED18, AGPAT4, RYR2, TACSTD2, IGKC, NDUFB11, SENP7, ZNF507, EPYC, TRAF6, OTULINL, COG5, GAD2, AKAP9, SPRY1, TRIM24, ZP2, IQSEC1, NBEAL2, KCNE1, C1RL, FCRL2,
TREML2, BTBD8, KBTBD4, F13B, CBLC, FBXL8, ZIC4, ELP6, RNF2, FGF12, GALR1, LMO2, TLR3, TBC1D5, PTPRN2, GSTK1, POU2AF1, CCDC7, ZNF10, NRXN3, FNBP4, LIMD1, SCN7A, SETD1B, TDRKH,
PPT2, ABCD2, SYCP2, ATG2A, TTC33, ORM1, PNPO, BMP4, STXBP2, OR1F2P, CHRM2, CCDC144A, DNAH6, DGCR6L, MYB, ALDH3B2, CDHR5, CD72, PDZD7, ANKRD34C, PBOV1, ACSM3, ADAM22, MATN3, FEZF2,
HIP1, TSPYL5, PTPRA, MAGEC1, CD247, APOH, IGFBP1, LRBA, IFNA1, PEX5L, ITGA9, FBXW7, B3GAT1, REV1, DENND4C, KIAA1654, MAPKAPK3, RALGAPA1, CSN3, SPATA2L, ADGRB3, PDZK1, IFT88, UGT2B4, ACKR5,
RNASE4, HAPLN1, PPP2R2B, EPN2, KCNV2, DOCK2, RXFP3, SLC22A3, SYT1, BRWD1, RPS6KA3, PDHA2, RNF38, OXT, COBL, ZNF165, ZFAND6, OR2F2, VILL, LMOD1, SLC22A13, HCG4, ANO1, PDE12, CXCR4,
NLRP3, LOC284244, MELTF, ZNHIT1, CASQ1, IL33, IL3RA, DSG3, RUNDC3B, CLDN11, TRAF3IP3, DIP2A, OR1A2, USP27X, FBXL15, APOB, CX3CR1, MS4A3, H2BC6, LRTM1, LRRC49, CDK5RAP3, MADCAM1, MAP3K7CL, ZNF263,
TUBG2, ZNF394, SEMA4D, APOBEC3C, SLC30A10, PRKAA2, CHRNA9, VRK2, POU2F1, POU4F2, TIMCC, SETD6, ADAM5, TAC1, FHIT, FMO4, DDN, GEMIN7, MC4R, HIP1R, KRTAP1-3, SH3GL2, ANOS1, FAM184A, GFAP,
EGF, PRG4, UNKL, ZNF767P, MAP7, OR2B2, SLC6A14, TRHDE, NEUROG3, EDNRA, PROX1, NPHP1, JAM2, SSX7, ST8SIA1, DKK2, INSL3, CLDN8, PGAP2, FAM135A, AP1G2, BRDT, SLC38A4, EEIG1, SNED1,
TSHR, XRCC4, FOXO1, MIR622, OR7E14P, CUX1, DNAJC28, TNS2, RRP1B, ATF7, NUDT9, TENM4, NAT8, TBC1D19, LOC100127886, RGS13, P2RY13, KCNC3, A4GNT, SH2D2A, SLC17A6, CRYZL1, WDR59, TACR1, OR3A2,
UTY, LRRC19, MAK, CD34, ZNF280A, RPAIN, KLHL41, SLC5A12, GNRHR, MYOZ2, CABP5, ANKRD36B, ZFP2, UPK3B, PTGIS, ADGB, SLC16A4, MPC1, EDDM3A, TBC1D12, P2RY14, GOLGA2P5, C17orf75, CAPN1, CCL23,
ADAM3A, CEP43, PRMT8, DECR2, GAS2, SEZ6L, IQCH, RASGRP1, LCOR, PRDM14, RIBC2, SLC27A5, ST3GAL6, ZNF778, C4BPB, MAGEA1, DLGAP1, PTPRZ1, CA10, FIBP, SERPINI2, ALPP, DDX43, STMN4, LINC00472,
USP53, MAGIX, CPA2, MTMR10, MEX3C, PNLIPRP2, ZNF814, CFAP44, LPAR6, GSTP1, CT62, H3C6, KRT75, F2RL2, ADAMTSL4, ANG, OR10C1, ITPR2, ECM2, MYO7B, RETSAT, LEP, CALB1, USP39, EZH1,
PLA2G7, HBBP1, CYP4F3, SLC5A1, KCNK12, KIF25-AS1, MAPKAPK5-AS1, ASTN1, KRT6B, TMBIM4, KLRA1P, JAG1, TRAPPC11, TDRD12, AVP, CHRNB1, SEMA3E, CYP7A1, PATJ, BLK, IL12RB2, ZBBX, DIAPH2-AS1, MOSPD3, SLC5A4,
RPL37A, LARP7, FANCL, NOVA1, COL21A1, SCG3, THSD7A, EGLN1, GPR52, ANGPTL3, POLR1HASP, KRT19, DUSP4, HSD11B2, CA14, CCDC70, SNRK, IFNA5, RBFA, RNF208, ATP6V0A4, SLITRK3, LGI1, OGDHL, LRRC8B,
GGPS1, SCIN, SLITRK2, ODAM, ADAM28, SPATA1, LLPH, SCN11A, SRD5A2, GSTM1, MST1L, LTF, DENND4A, REPS2, AKAP5, FAM222B, ADAMTSL3, MC5R, H2AC25, CFAP45, CPN1, GMFG, OMD, JAK2, CLCN3,
SPO11, PRPF39, LRRC2, TRIM58, PPP4R4, EPS8L2, RNF187, FBXO4, PTPRC, ZNF214, HOPX, FAS, ANKH, TASP1, CNNM4, MGAT4C, MARS1, RAG2, CSAD, SPIDR, CCS, NEB, MXI1, BCL11B, BPNT1,
MMP26, SNX29, RAPGEF4, RHCG, B3GNT2, OR11A1, RFX3, NALF1, RPE65, PMS1, MTMR7, LUC7L2, ARFRP1, CEP290, SLC25A40, INHBE, TAF7L, MLC1, KL, LHX6, ZFP69B, NIPSNAP3B, ZNF750, TMBIM1, DGKE,
GLB1L2, TTC3, PHF7, KLK8, PAPSS2, MRPL49, LY6G5C, PAK5, LRRC31, BRS3, IL2, PAFAH2, ANKRD36
